GO term: UDP-glucose transmembrane transporter activity
Species: Sus scrofa
Database: Gene Ontology annotations
Description: Enables the transfer of a UDP-glucose from one side of a membrane to the other. UDP-glucose is a substance composed of glucose in glycosidic linkage with uridine diphosphate.
Identifier: GO:0005460
Parent terms: is a pyrimidine nucleotide-sugar transmembrane transporter activity
Aspect: molecular function
Evidence codes: IBA biological aspect of ancestor; IEA electronic annotation

Genes annotated directly (2):
- SLC35B1 (solute carrier family 35 member B1): enables, IBA
- SLC35D3 (solute carrier family 35 member D3): enables, IEA
